# MAP kinase serine/threonine phosphatase activity

Organism: Sus scrofa
Source: Gene Ontology annotations
Aspect: molecular function
Evidence codes: IEA electronic annotation

Catalysis of the reaction: MAP kinase threonine phosphate + H2O = MAP kinase threonine + phosphate and MAP kinase serine phosphate + H2O = MAP kinase serine + phosphate.

Genes annotated directly (2):
- PPA1 (inorganic pyrophosphatase 1): enables, IEA
- DUSP4 (dual specificity phosphatase 4): enables, IEA

Identifier: GO:1990439
Parent terms: is a protein serine/threonine phosphatase activity; is a MAP kinase phosphatase activity
